Organism: Canis lupus familiaris
Source: Gene Ontology annotations
Aspect: biological process
Evidence codes: IBA biological aspect of ancestor; IEA electronic annotation

Genes annotated directly (3):
- A0A8I3RXC8: involved in, IBA
- USP32 (ubiquitin specific peptidase 32): involved in, IBA
- LAMTOR3 (late endosomal/lysosomal adaptor, MAPK and MTOR activator 3): involved in, IBA

Genes annotated directly: involved in, IBA; IEA (17):
- A0A8I3N540
- A0A8I3PBX9
- FLCN (folliculin)
- GPR137 (G protein-coupled receptor 137)
- GPR137B (G protein-coupled receptor 137B)
- GPR137C (G protein-coupled receptor 137C)
- KLHL22 (kelch like family member 22)
- LAMTOR5 (late endosomal/lysosomal adaptor, MAPK and MTOR activator 5)
- LOC102156380 (ragulator complex protein LAMTOR5-like)
- MIOS (meiosis regulator for oocyte development)
- OTUD5 (OTU deubiquitinase 5)
- RRAGA (Ras related GTP binding A)
- RRAGB (Ras related GTP binding B)
- RRAGC (Ras related GTP binding C)
- RRAGD (Ras related GTP binding D)
- WAC (WW domain containing adaptor with coiled-coil)
- WDR24 (WD repeat domain 24)

Genes annotated directly: involved in, IEA (22):
PIP4P1, RPS6KB1, CLEC16A, OGT, FNIP1, SESN2, ATP6V0C, USP4, FNIP2, SAMTOR, ATP6AP1, MAT2A, SLC38A9, PRMT1, CASTOR1, EP300, ATP6V0D1, WDR59, ATP6V1A, SYK, ATP6V1D, OTUB1

GO term: positive regulation of TORC1 signaling
Any process that activates or increases the frequency, rate or extent of TORC1 signaling.
Identifier: GO:1904263
Synonyms: positive regulation of TORC1 signal transduction; up regulation of TORC1 signal transduction; up regulation of TORC1 signaling; up-regulation of TORC1 signal transduction; up-regulation of TORC1 signaling; upregulation of TORC1 signal transduction
Parent terms: is a positive regulation of TOR signaling; is a regulation of TORC1 signaling
Regulates: positively regulates TORC1 signaling
